establishment of tissue polarity
Arabidopsis thaliana, Gene Ontology annotations

Coordinated organization of groups of cells in a tissue, such that they all orient to similar coordinates.

Identifier: GO:0007164
Parent terms: is a anatomical structure morphogenesis
Child terms with annotated genes: establishment of planar polarity (3)
Aspect: biological process
Evidence codes: IMP mutant phenotype

Genes annotated directly (1):
- PIP5K4 (phosphatidyl inositol monophosphate 5 kinase 4): acts upstream of or within, IMP PMID:19033528

Further genes annotated to more specific terms (3):
- GN (sec7 domain-containing protein)
- AUX1 (Transmembrane amino acid transporter family protein)
- EIN2 (NRAMP metal ion transporter family protein)
